MicroRNAs in muscle cell differentiation
Homo sapiens, Enrichr library BioPlanet 2019

Set type: genes taking part in a curated pathway
Resource: https://tripod.nih.gov/bioplanet/

Genes (30):
BORCS8-MEF2B, ELSPBP1, EZH2, ID2, MEF2A, MEF2B, MEF2C, MEF2D, MYF5, MYOD1, PAX7, PRKACA, PRKACB, PRKACG, PRKAR1A, PRKAR1B, PRKAR2A, PRKAR2B, PRKCA, PRKCB, PRKCD, PRKCE, PRKCG, PRKCH, PRKCI,
PRKCQ, PRKCZ, PRKD1, PRKD3, SRF
